Disease: congenital contractural arachnodactyly
Species: Rattus norvegicus
Database: Rat Genome Database disease ontology annotations
Description: A distal arthrogryposis characterized by contractures, arachnodactyly, scoliosis, and crumpled ears that has material basis in heterozygous mutation in the FBN2 gene on chromosome 5q23.3.
Identifier: DOID:0111595
Synonyms: Beals-Hecht syndrome; Beals syndrome; CCA; contractural arachnodactyly, Beals type; DA9; distal arthrogryposis type 9
Parent terms: is a distal arthrogryposis; is a autosomal dominant disease; is a physical disorder; is a Arachnodactyly; is a Contracture
Evidence codes: ISO sequence orthology

Genes annotated directly (2):
- Fbn1 (fibrillin 1): ISO from ClinVar PMID:25741868
- Fbn2 (fibrillin 2): ISO from CTD; ISO from OMIM; ISO from ClinVar PMID:10612827; 2 more
